# Schneckenbecken dysplasia

Organism: Homo sapiens
Source: Orphanet rare diseases and associated genes

A rare spondylodysplastic dysplasia characterized by the typical radiographic finding of snail-like configuration of the hypoplastic iliac bones. Additional features include flattened hypoplastic vertebral bodies, short ribs, short and wide fibulae, short and broad long bones with a dumbbell-like appearance, and precocious ossification of the tarsus. The malformation is lethal perinatally.

Associated genes (2):
- SLC35D1 (solute carrier family 35 member D1): disease-causing germline mutation(s) (loss of function), PMID:19508970
- INPPL1 (inositol polyphosphate phosphatase like 1): disease-causing germline mutation(s), PMID:25997753

Identifier: ORPHA:3144
Parent terms: is a Congenital disorder of glycosylation-related bone disorder; is a Spondylodysplastic dysplasia; is a Disorder of O-xylosyl/N-acetylgalactosaminylglycan synthesis
